Gene list: PAK3
Species: Homo sapiens
Database: Harmonizome dataset Kinase Library Serine Threonine Kinome Atlas
Description: p21 protein (Cdc42/Rac)-activated kinase 3. PAK proteins are critical effectors that link Rho GTPases to cytoskeleton reorganization and nuclear signaling. PAK proteins, a family of serine/threonine p21-activating kinases, serve as targets for the small GTP binding proteins Cdc42 and RAC and have been implicated in a wide range of biological activities. The protein encoded by this gene forms an activated complex with GTP-bound RAS-like (P21), CDC2 and RAC1 proteins which then catalyzes a variety of targets. This protein may be necessary for dendritic development and for the rapid cytoskeletal reorganization in dendritic spines associated with synaptic plasticity. Defects in this gene are the cause of non-syndromic mental retardation X-linked type 30 (MRX30), also called X-linked mental retardation type 47 (MRX47). Alternatively spliced transcript variants encoding different isoforms have been identified. [provided by RefSeq, Jul 2008] (NCBI Entrez Gene Database, 5063)
Set type: kinase
Association: substrate-kinase associations from high-thorughput phosphoproteomics data
Measurement: protein phosphorylation by PSPA

Genes (100):
TWIST1, PDE3B, MYD88, SCAF1, RIPOR2, ZBTB44, PPP1R10, NIBAN1, MAP7D3, TTC39B, RPTOR, PDE3A, RGL2, TRA2B, MAP3K2, SETD2, DGKZ, GRN, ATP1A1, RASSF1, CDK13, UBE2O, KIF23, TRA2A, IER2,
PRICKLE3, IRAG1, CCDC120, CASKIN2, PBRM1, LTF, FRMD4B, PRPF38B, PELI1, RPS6, CTDSPL2, DMXL1, GPATCH8, DEPDC5, TOR4A, WDR81, SEPTIN1, TRPS1, MYO7B, KDM3B, SRSF2, PCLO, ATR, GAS7, SLC8B1,
EPB41L2, IL1A, KCNN2, LIMCH1, ATRX, ANKRD33B, PRKD1, PRKD2, HBP1, KNL1, TP53BP1, CHERP, RGCC, CHKB, RAPGEF6, PABIR1, PYGO2, AGAP2, SRSF12, PPHLN1, ILDR1, CDCA2, ZFP91, PHF3, GRK7,
RNF111, CDC25A, SLC66A2, MSANTD4, RBM8A, PPP1R12A, PPP1R12B, PPP1R12C, EI24, RBM15B, EPSTI1, CDC25B, UBR5, NCAPH, SECISBP2L, MPIG6B, ATOSB, SRRM2, ARHGAP23, ARHGAP21, ZNF212, IRF2BP2, RHBDF2, KCNJ16, ZFC3H1
